# Carcinoma Of Supraglottis

Organism: Homo sapiens
Source: Harmonizome dataset DisGeNET Gene-Disease Associations
Set type: disease
Association: gene-disease associations curated from genetic association studies
Measurement: genetic association by data aggregation from genome-wide association and other genetic association studies

Genes (7):
ETV4 FLT4 KRT19 LYVE1 PTEN THBS2 XRCC3

Link: https://www.disgenet.org/browser/0/1/0/C1299240
